PMC8200538-Table 1.xlsx-Tabelle2-GSE25088 CTRL VS IL4 STIM MACROPHAGE UP
Homo sapiens, Enrichr library Rummagene signatures

Study: PMC8200538, GSE25088
Set type: gene sets mined from supplementary tables of open-access papers
Resource: https://rummagene.com/

Labelled up (183):
CCNG2, BEND4, SEPTIN9, CD96, IQGAP3, CYTH4, TIA1, TOX, LIMS2, EEIG2, PTPN12, ZER1, IFNGR2, DAPK1, KANK3, MLLT3, SEC14L1, SMC4, BPTF, AMOTL1, IKZF4, HVCN1, ILK, NOG, BTBD3,
ARHGEF3, PDE7B, STARD8, CHN2, ENPEP, FBRSL1, TCF4, AJUBA, BCL6B, PRKD1, RXRA, SPIN1, KDM5A, PDLIM1, DLG5, CREB1, ZDHHC14, CD33, EPCAM, CHD1, SLCO4C1, TCEA3, PIP5K1C, NREP, SNN,
TWIST1, ASPM, GNB4, OTULINL, USP33, RBM41, FN1, TAMALIN, FOXN3, MARCKS, CCDC50, VANGL1, LPAR5, LEMD3, OLAH, CISH, ARL11, IGFBP2, SMAD5, SLCO3A1, ARID2, MAU2, TNFRSF10B, ADGRL2, SLC35F3,
GUCY1B1, PAWR, GNAS, ADA, GPSM3, B3GNT2, MSL1, IRX5, PTP4A3, SOX4, CALML4, DGKH, STAC, TNFRSF10D, KLHL6, IGF2BP3, CDCP1, DPYSL2, PARVG, RAB25, SENP7, CXXC5, MGLL, GCNT2, MED13L,
ZNF3, SCAF11, LAIR1, CD8B, SIGLEC6, CD8B2, CPE, TBC1D22B, SWAP70, RALGDS, HEMK1, TNFRSF10A, TMC8, SYPL1, ZNF654, INTS3, UGGT2, CD93, LAIR2, AEBP1, LMCD1, LRRC2, DSG2, ZNF880, UBE2E1,
HIPK2, TENM2, LY86, ZC3H12C, CEP85L, PLCG1, DNMBP, GPIHBP1, CLINT1, KLHL36, DENND4C, ADH4, LYN, NRIP1, ASIC1, PDE6G, GADD45B, MAP3K20, AR, GLUL, COL18A1, PCDH9, SGK1, CAT, EFCAB14,
SV2A, ABI2, OVOL1, RAB37, SOCS2, IKZF2, KDM5B, SUOX, NFE2L2, RIN3, CBX4, TRIO, IL16, ARHGAP32, TNFRSF10C, PHKB, CBX2, ETS2, SEMA4C, LRRC1, BRWD3, ALDH7A1, SP3, ATXN1, FADS1,
ITGA5, DACT1, ZNF711, AHRR, CRISPLD1, BASP1, HDAC9, RTKN
